Organism: Xenopus tropicalis
Source: Gene Ontology annotations
Aspect: cellular component
Evidence codes: IBA biological aspect of ancestor

Genes annotated directly (3):
- nlgn1 (neuroligin 1): is active in, IBA
- nlgn2 (neuroligin 2): is active in, IBA
- nlgn4x (neuroligin 4 X-linked): is active in, IBA

Further genes annotated to more specific terms (62):
- abhd17a (abhydrolase domain containing 17A)
- abhd17b (abhydrolase domain containing 17B)
- abhd17c (abhydrolase domain containing 17C)
- adam22 (ADAM metallopeptidase domain 22)
- atp2b2 (ATPase plasma membrane Ca2+ transporting 2)
- cacna1c (calcium channel, voltage-dependent, L type, alpha 1C subunit)
- cacng2 (calcium channel, voltage-dependent, gamma subunit 2)
- cacng3 (calcium channel, voltage-dependent, gamma subunit 3)
- cacng4 (calcium channel, voltage-dependent, gamma subunit 4)
- cacng5 (calcium channel, voltage-dependent, gamma subunit 5)
- cacng7 (calcium channel, voltage-dependent, gamma subunit 7)
- cacng8 (calcium channel, voltage-dependent, gamma subunit 8)
- clstn1 (calsyntenin 1)
- clstn2 (calsyntenin 2)
- clstn3 (calsyntenin 3)
- dagla (diacylglycerol lipase, alpha)
- dedd2 (death effector domain containing 2)
- dlg1 (discs, large homolog 1)
- dlg2 (discs large homolog 2)
- dlg4 (discs, large homolog 4)
- elfn1 (extracellular leucine-rich repeat and fibronectin type III domain containing 1)
- elfn2 (extracellular leucine-rich repeat and fibronectin type III domain containing 2)
- gria1 (glutamate receptor, ionotropic, AMPA 1)
- gria2 (glutamate receptor, ionotropic, AMPA 2)
- gria3 (glutamate receptor, ionotropic, AMPA 3)
- gria4 (glutamate receptor, ionotropic, AMPA 4)
- grid1 (glutamate receptor, ionotropic, delta 1)
- grid2 (glutamate receptor, ionotropic, delta 2)
- grik1 (glutamate receptor, ionotropic, kainate 1)
- grik2 (glutamate receptor, ionotropic, kainate 2)
- grik3 (glutamate receptor, ionotropic, kainate 3)
- grik4 (glutamate receptor, ionotropic, kainate 4)
- grik5 (glutamate receptor, ionotropic, kainate 5)
- grik5l (glutamate ionotropic receptor kainate type subunit 5 like)
- grin1 (glutamate ionotropic receptor NMDA type subunit 1)
- grin2a (glutamate receptor, ionotropic, N-methyl D-aspartate 2A)
- grin2b (glutamate receptor, ionotropic, N-methyl D-aspartate 2B)
- grin2c (glutamate receptor, ionotropic, N-methyl D-aspartate 2C)
- grin2d (glutamate receptor, ionotropic, N-methyl D-aspartate 2D)
- grin3b (glutamate receptor, ionotropic, N-methyl-D-aspartate 3B)
- grm1 (glutamate receptor, metabotropic 1)
- grm5 (glutamate receptor, metabotropic 5)
- gsg1l (GSG1 like)
- igsf21 (immunoglobin superfamily member 21)
- iqsec1 (IQ motif and Sec7 domain 1)
- iqsec2 (IQ motif and Sec7 domain 2)
- iqsec3 (IQ motif and Sec7 domain 3)
- lin7c (lin-7 homolog C)
- lingo1 (leucine rich repeat and Ig domain containing 1)
- lrfn2 (leucine rich repeat and fibronectin type III domain containing 2)
- lrrc4 (leucine rich repeat containing 4)
- lrrc4b (leucine rich repeat containing 4B)
- lrrc4c (leucine rich repeat containing 4C)
- neto1 (neuropilin and tolloid like 1)
- neto2 (neuropilin and tolloid like 2)
- nhsl1 (NHS like 1)
- ntm (neurotrimin)
- plppr4 (phospholipid phosphatase related 4)
- slitrk1 (SLIT and NTRK like family member 1)
- slitrk3 (SLIT and NTRK like family member 3)
- sorcs2 (sortilin-related VPS10 domain containing receptor 2)
- syndig1 (synapse differentiation inducing 1)

GO term: postsynaptic specialization membrane
The membrane component of the postsynaptic specialization. This is the region of the postsynaptic membrane in which the population of neurotransmitter receptors involved in synaptic transmission are concentrated.
Identifier: GO:0099634
Parent terms: is a synaptic membrane; part of postsynaptic membrane; part of postsynaptic specialization
Child terms with annotated genes: postsynaptic density membrane (62)
